Organism: Homo sapiens
Source: Enrichr library Rare Diseases AutoRIF Gene Lists
Set type: genes associated with a disease
Resource: https://amp.pharm.mssm.edu/geneshot/

Genes (105):
TLR4, IL6R, TIMP3, IDE, IL6, SIRT1, MTHFR, CAD, ARC, AVP, TNF, IL17C, APOB, EGFR, POLE, LDLR, CASP1, DAB2IP, LOX, INHA, SMAD2, HMGB1, CCL2, CAST, CCL5,
MIP, SACS, BAX, MMP2, STAT1, TLR2, REN, ADAM17, KY, CRP, STAT3, CASP3, COIL, PKD2, LRP1, RHO, MARCO, TF, BCR, LCN2, PCSK9, CD68, CD4, ACTA2, AAAS,
IL10, MAL, ACR, SRF, ICAM1, HMOX1, NOS3, SMAD3, CFD, TG, ALOX5, NPS, BAD, NLRP3, MSN, IL1B, TGFBR1, THBS1, LARS1, CYBB, MSC, FOXP3, NOX4, TGFB1, TNFRSF11B,
NEB, APOE, MMP12, DAP, FBN1, SORT1, CD14, AHR, RELA, TIMP1, HIF1A, ACE, MMP9, ERAS, AGA, C3, VIP, PTGS2, CXCL12, CD34, TTPA, KIT, MPO, ANG, VEGFA,
HP, GCA, TAT, SPP1, TGFBR2

Set: Abdominal aortic aneurysm
